GO term: endoplasmic reticulum membrane (part 1 of 2)
Species: Homo sapiens
Database: Gene Ontology annotations
Description: The lipid bilayer surrounding the endoplasmic reticulum.
Identifier: GO:0005789
Synonyms: ER membrane
Parent terms: is a organelle membrane; part of nuclear outer membrane-endoplasmic reticulum membrane network; part of endoplasmic reticulum subcompartment
Child terms with annotated genes: glycosylphosphatidylinositol-N-acetylglucosaminyltransferase (GPI-GnT) complex (7); ER ubiquitin ligase complex (8); signal peptidase complex (6); oligosaccharyltransferase complex (13); fatty acid elongase complex (2); rough endoplasmic reticulum membrane (31); smooth endoplasmic reticulum membrane (10); dolichyl-phosphate-mannose-protein mannosyltransferase complex (2); SREBP-SCAP-Insig complex (5); sarcoplasmic reticulum membrane (45); VCP-NPL4-UFD1 AAA ATPase complex (9); Derlin-1-VIMP complex (2); Derlin-1 retrotranslocation complex (8); extrinsic component of endoplasmic reticulum membrane (1); GPI-anchor transamidase complex (5); MHC class I peptide loading complex (8); UDP-N-acetylglucosamine transferase complex (9); EMC complex (10); lumenal side of endoplasmic reticulum membrane (36); cytoplasmic side of endoplasmic reticulum membrane (38); endoplasmic reticulum tubular network membrane (5); Ire1 complex (1); perinuclear endoplasmic reticulum membrane (4); IRE1-TRAF2-ASK1 complex (4)
Aspect: cellular component
Evidence codes: EXP inferred from experiment; IBA biological aspect of ancestor; IC inferred by curator; IDA direct assay; IEA electronic annotation; IGI genetic interaction; IKR key residues; IMP mutant phenotype; IPI physical interaction; ISM sequence model; ISS sequence or structural similarity; NAS non-traceable author statement; TAS traceable author statement

Genes annotated directly (672):
- EMC3: located in, EXP PMID:22119785; NAS PMID:29242231; IDA PMID:32439656; IEA
- MX1: located in, EXP PMID:15355513; EXP PMID:16413306; EXP PMID:21992152; IEA
- SEC24B: located in, EXP PMID:10075675; TAS; IEA
- CYP21A2: is active in, IDA (part of zona glomerulosa of adrenal gland) PMID:10198222 | located in, TAS; IEA
- PKD2: located in, IDA PMID:11854751; IDA PMID:15001556; EXP PMID:15692563; EXP PMID:20881056; 2 more
- CAV1 (caveolin 1): located in, TAS PMID:24089527
- EPM2A: located in, EXP PMID:11001928; EXP PMID:11883934; EXP PMID:14722920; EXP PMID:18311786; 1 more
- SLC17A3: located in, IDA PMID:15505377; TAS; IEA
- PIGM: located in, IDA PMID:11226175; NAS PMID:32156170; TAS; IEA
- UBXN8: located in, IDA PMID:21949850; IEA
- CLSTN3: is active in, ISS | located in, ISS; IEA
- PLPP6: located in, EXP PMID:16464866; EXP PMID:18930839; IDA PMID:20110354; IEA
- IFI6: located in, EXP PMID:30224801; EXP PMID:31142663; TAS; IEA
- MOGS: is active in, IBA | located in, EXP PMID:7635146; TAS; IEA
- TMX4: located in, EXP PMID:22045338; IEA
- ATL2: located in, IDA PMID:18270207; EXP PMID:22065636; EXP PMID:27619977; IEA
- TMX2: is active in, IDA PMID:41175374; IBA | located in, EXP PMID:22045338; IDA PMID:31735293; IEA
- EMC8: located in, EXP PMID:22119785; NAS PMID:29242231; IEA
- PDCD6: located in, EXP PMID:16957052; EXP PMID:27813252; IEA
- BOK: located in, EXP PMID:27076518; IDA PMID:27505430; IEA
- TAP2: located in, EXP PMID:1589036; IDA PMID:22638925; IDA PMID:7673167; TAS; 1 more
- SGPP2: is active in, IBA | located in, EXP PMID:12411432; TAS; IEA
- RAB10: located in, IDA PMID:23263280; EXP PMID:24891604; IEA
- DNAJC18 (DnaJ heat shock protein family (Hsp40) member C18): is active in, IBA | located in, IDA PMID:25631089; IEA
- DDRGK1 (DDRGK domain containing 1): is active in, IDA PMID:36543799; IDA PMID:38383785; IDA PMID:38383789 | located in, EXP PMID:20018847; IDA PMID:20228063; IDA PMID:32160526; IEA
- DDOST: located in, NAS PMID:31831667; TAS; IEA; ISS
- IRAG1 (inositol 1,4,5-triphosphate receptor associated 1): located in, TAS PMID:10321731
- CDKAL1: located in, EXP PMID:23048041; TAS; IEA
- TM6SF2: is active in, IBA | located in, IDA PMID:24927523; EXP PMID:25566323; IEA
- EMC7: located in, EXP PMID:22119785; NAS PMID:29242231; IDA PMID:32439656; IEA
- FICD: located in, IDA PMID:25601083; EXP PMID:36136088; IEA
- PGAP2: is active in, IBA | located in, ISS
- RETREG2 (reticulophagy regulator family member 2): is active in, IBA | located in, EXP PMID:34338405; IEA
- SCAP: is active in, IBA | located in, NAS PMID:12202038; IDA PMID:32111832; IEA
- BSCL2: is active in, IBA | located in, IDA PMID:14981520; IDA PMID:27879284; IDA PMID:30901948; IDA PMID:31708432; 1 more
- RTN3: is active in, IBA | located in, EXP PMID:12811824; EXP PMID:15286784; EXP PMID:16054885; EXP PMID:16979658; 7 more
- CYBC1: located in, EXP PMID:28351984; IEA
- LPCAT3: located in, IDA PMID:18195019; TAS; IEA
- AMFR: located in, IDA PMID:11724934; IDA PMID:17872946; EXP PMID:22728137; EXP PMID:36593296; 3 more
- SEC23B: located in, EXP PMID:26522472; IEA
- HMGCR: is active in, IBA | located in, IPI PMID:10698924; EXP PMID:17180682; TAS PMID:2991281; TAS; 1 more
- TUNAR: located in, EXP PMID:34513312; IEA
- ALG13: located in, EXP PMID:16100110; TAS; IEA
- ANKLE2: located in, IDA PMID:22770216; TAS; IEA
- SPTLC2: located in, NAS PMID:33558761; TAS; ISS; IEA
- MYORG: located in, EXP PMID:29910000; IDA PMID:36129849; IEA
- MARCHF2: located in, EXP PMID:14722266; IEA
- TSPO2: located in, EXP PMID:19729679; IEA
- SPINK5: located in, IDA PMID:15680911
- PIGC: located in, IDA PMID:16162815; TAS PMID:8806613; TAS; IEA
- TMC8: located in, EXP PMID:12426567; EXP PMID:18158319; EXP PMID:25220380; IEA
- ZDHHC12: located in, EXP PMID:16647879; IEA
- HAS2: located in, IDA PMID:30394292; IEA
- ATP2A3: located in, EXP PMID:15028735; IDA PMID:15028735; TAS; IEA
- VPS35L: located in, NAS PMID:34943955
- DCSTAMP: is active in, IBA | located in, IDA PMID:15601667; IDA PMID:20546900; IEA
- PIGP: located in, IDA PMID:16162815; TAS
- ESYT1 (extended synaptotagmin 1): is active in, IBA | located in, IDA PMID:23791178; EXP PMID:29469807; TAS; IEA
- SPAST: located in, EXP PMID:19000169; EXP PMID:23969831; IEA
- COMMD7: located in, NAS PMID:34943955
- PIGN: is active in, IBA | located in, TAS; IEA; ISS
- MARCHF5: located in, IDA PMID:14722266; EXP PMID:37916870; IEA
- SLC37A3: is active in, IBA | located in, IDA PMID:21949678; IEA
- LSS: located in, EXP PMID:14766201; EXP PMID:15525992; IDA PMID:30401459; TAS; 1 more
- POFUT4: located in, EXP PMID:39775168; TAS; IEA
- TM4SF20: located in, EXP PMID:25310401; IDA PMID:27499293; IEA
- SELENOK (selenoprotein K): is active in, IBA | located in, EXP PMID:16962588; IDA PMID:21220695; EXP PMID:22016385; EXP PMID:25368151; 1 more
- USP19 (ubiquitin specific peptidase 19): located in, IDA PMID:19465887; EXP PMID:33978709; IEA
- GGCX: is active in, IDA PMID:10910912 | located in, TAS; IEA
- LMAN1 (lectin, mannose binding 1): is active in, IDA PMID:10559958; IBA | located in, TAS PMID:7876089; TAS; IEA
- STS: located in, EXP PMID:2668275; TAS; IEA
- ZDHHC6: located in, EXP PMID:21926431; EXP PMID:22314232; EXP PMID:28826475; IEA
- SOAT1: is active in, IDA PMID:16154994; IBA | located in, EXP PMID:10438503; IDA PMID:17412327; TAS; IEA
- NOMO2: is active in, IBA | located in, IDA PMID:17261586; IDA PMID:20538592; NAS PMID:36261522; IEA
- HSD3B2: located in, EXP PMID:25322271; TAS; IEA
- SGPP1: is active in, IBA | located in, EXP PMID:12815058; TAS; IEA
- GRM6: located in, IDA PMID:17405131; IEA
- TMEM238L: located in, IDA PMID:33112233; IEA
- USP17L2: located in, IDA PMID:19188362
- MAGT1: located in, IMP PMID:31337704; NAS PMID:31831667; TAS; IEA
- TPTE2: located in, EXP PMID:11716755; IDA PMID:11716755; EXP PMID:14659893; IEA
- RAB5IF: located in, NAS PMID:36261522; IEA
- DHCR24: located in, NAS PMID:11007892; EXP PMID:22010141; TAS; IEA
- AGPAT5: located in, IDA PMID:21173190; TAS; IEA
- RHBDF1: is active in, IBA | located in, EXP PMID:15965977; IDA PMID:18832597; IDA PMID:21439629; IEA
- REEP5: located in, EXP PMID:23969831; IEA
- TREX1: located in, IDA PMID:33476576; TAS; IEA
- LNPK: located in, EXP PMID:22729086; IDA PMID:24223779; EXP PMID:25404289; EXP PMID:25548161; 2 more
- CCDC93: located in, NAS PMID:34943955
- ALG5 (ALG5 dolichyl-phosphate beta-glucosyltransferase): is active in, IBA | located in, EXP PMID:10359825; TAS; IEA
- SEC22A (SEC22 homolog A, vesicle trafficking protein): located in, IDA PMID:37774976; TAS PMID:8621431; IEA
- SPTLC1: located in, EXP PMID:21618344; NAS PMID:33558761; TAS; IEA
- NSG1: located in, EXP PMID:20599942; IEA
- PEDS1: is active in, IBA | located in, EXP PMID:11076860; IDA PMID:31604315; IEA
- ACSL4: located in, EXP PMID:24269233; TAS; IEA
- UGT1A1: located in, EXP PMID:17179145; IDA PMID:17179145; EXP PMID:17187418; NAS PMID:20610558; 3 more
- GUCY2C: located in, EXP PMID:23269669; IEA
- VCP (valosin containing protein): is active in, IDA PMID:24129571 | located in, NAS PMID:16449189; IDA PMID:17872946; NAS PMID:37831771; TAS; 1 more
- RNF139: located in, EXP PMID:12032852; TAS; IEA
- XXYLT1: is active in, IBA | located in, IDA PMID:22117070; IEA
- TMEM94: is active in, IDA PMID:38513662; IBA; IEA | located in, IEA
- ALG3: is active in, IDA PMID:10581255 | located in, TAS; IEA
- ATL1: located in, EXP PMID:14506257; EXP PMID:16339213; EXP PMID:17321752; EXP PMID:19665976; 3 more
- CISD2: located in, IDA PMID:20010695; IEA
- B3GLCT: is active in, IEA | located in, IDA PMID:16899492; TAS; IEA
- SLMAP: located in, EXP PMID:19538755; IEA
- ATP8B2: located in, EXP PMID:20961850; IEA
- EMC1: located in, IDA PMID:22119785; NAS PMID:29242231; IDA PMID:32439656; IEA
- PIGT: located in, NAS PMID:12052837; NAS PMID:12802054; TAS; IEA
- UBA5: located in, IDA PMID:30990354; IEA
- RAB43: located in, IDA PMID:29069590; IEA
- CALU: located in, IDA PMID:10222138; IEA
- TMPRSS3: located in, IDA PMID:12393794; IDA PMID:17918732; IEA
- JAGN1 (jagunal vesicle mediated transporter 1): is active in, IBA | located in, EXP PMID:25129144; IEA
- PLP2: located in, TAS PMID:9124532
- OCA2: located in, IDA PMID:19116314
- LPCAT2: located in, IDA PMID:20363836; EXP PMID:21498505; TAS; IEA
- UBXN4: located in, EXP PMID:16968747; IEA
- PTGS2: located in, EXP PMID:9545330; TAS; IEA
- TMEM39A (transmembrane protein 39A): is active in, IBA | located in, IDA PMID:31806350; IEA
- XK: is active in, IBA | located in, IDA PMID:32845802; EXP PMID:9593744; IEA
- PIGY: located in, IDA PMID:16162815; TAS; IEA
- ELOVL2: is active in, IBA | located in, EXP PMID:20937905; TAS; IEA
- ATG9A: located in, EXP PMID:20124090; IDA PMID:27316455; IDA PMID:27663665; IEA
- ELOVL1: is active in, IBA | located in, NAS PMID:20166112; EXP PMID:20937905; EXP PMID:30487246; TAS; 1 more
- DPY19L3: is active in, IBA | located in, IDA PMID:29405629; IEA
- APOO: located in, IDA PMID:25764979; IEA
- RNF183: is active in, IBA | located in, IDA PMID:29507230; IEA
- UBE2J1: is active in, IDA PMID:33472082 | located in, EXP PMID:24020373; EXP PMID:35831855; IEA
- GABARAPL2: located in, EXP PMID:30990354; IEA
- AUP1: is active in, IBA | located in, EXP PMID:12042322; EXP PMID:18711132; IDA PMID:21127063; EXP PMID:21857022; 4 more
- MPDU1: located in, NAS PMID:11179430
- CDK5RAP3: is active in, IDA PMID:36543799; IDA PMID:38383785; IDA PMID:38383789 | located in, IEA
- AGMO: is active in, IBA; IEA | located in, EXP PMID:20643956; TAS; IEA
- DPM3: is active in, IBA | located in, IDA PMID:10835346; NAS PMID:9724629; TAS; IEA
- SAR1B: located in, EXP PMID:33186557; TAS; IEA
- BSG: located in, EXP PMID:15688292; IDA PMID:15688292; IEA
- UGT1A6 (UDP glucuronosyltransferase family 1 member A6): located in, NAS PMID:20610558; TAS; IEA
- RDH12: located in, EXP PMID:15865448; IEA
- GRAMD1A: is active in, IBA | located in, IDA PMID:29469807; IEA
- TMED3: located in, EXP PMID:10852829; TAS; IEA
- DEGS1: located in, EXP PMID:19647031; EXP PMID:30620338; EXP PMID:9188692; TAS; 1 more
- TRPM8: located in, EXP PMID:11325849; EXP PMID:16174775; IEA
- EXT1 (exostosin glycosyltransferase 1): located in, EXP PMID:10679296; NAS PMID:9620772; ISS; IEA
- DISP3: located in, EXP PMID:19179482; IEA
- AQP11: located in, EXP PMID:24918044; EXP PMID:31546170; IEA
- PMEL: located in, IDA PMID:15096515; IDA PMID:15695812; EXP PMID:19047044; IEA
- APH1B: located in, NAS PMID:15274632
- TRAM1: is active in, IBA | located in, IDA PMID:12475939; EXP PMID:1315422; EXP PMID:20430023; IDA PMID:8616892; 3 more
- ATP10D: located in, EXP PMID:25947375; IEA
- HSD17B3: is active in, IEA | located in, TAS
- FRRS1L: is active in, IEA
- SLC9A6: located in, IDA PMID:11641397
- WLS: located in, EXP PMID:18160347; IDA PMID:24768165; IEA
- SRD5A3: is active in, IDA PMID:20637498 | located in, TAS; IEA
- CYP4F11: located in, EXP PMID:18065749; TAS; IEA
- TRIM13: located in, IDA PMID:17314412; EXP PMID:25152375; TAS; IEA
- OSBPL6 (oxysterol binding protein like 6): located in, IDA PMID:26941018; EXP PMID:30028970; IEA
- HTRA2 (HtrA serine peptidase 2): located in, TAS PMID:10644717
- TMEM14A: located in, IDA PMID:21723035; IEA
- NECAB3: located in, IDA PMID:10833507
- LTC4S: located in, IDA PMID:12023288; EXP PMID:19233132; TAS; IEA
- HM13: located in, EXP PMID:15998642; IDA PMID:25239945; TAS; IEA
- HACD4: is active in, IBA | located in, EXP PMID:18554506; IEA
- ATP2A2: located in, IDA PMID:11402072; IDA PMID:32973183; TAS; ISS; 1 more
- DHDDS: is active in, IDA PMID:14652022 | located in, NAS PMID:32817466; TAS; IEA
- CYP19A1: located in, EXP PMID:2973313; TAS; IEA
- ATP10A: located in, EXP PMID:25947375; IEA
- CLN3 (CLN3 lysosomal/endosomal transmembrane protein, battenin): located in, IDA PMID:12706816
- TMED1: located in, EXP PMID:10852829; EXP PMID:12237308; EXP PMID:23319592; IEA
- EMC9: located in, NAS PMID:29242231; IEA
- CDC14C: located in, EXP PMID:18547142; IEA
- GRIP1: located in, EXP PMID:10197531; IEA
- GPAA1: located in, EXP PMID:11483512; NAS PMID:12802054; TAS; IEA
- SCD: is active in, IBA | located in, IDA PMID:15907797; TAS; IEA
- KCNK16: located in, EXP PMID:28928238; IDA PMID:28928238; IEA
- MAP3K7: is active in, IDA PMID:37832545
- RFT1: is active in, IGI with UniProtKB:P38206 PMID:18313027; IBA | located in, TAS; ISS; IEA
- HTN1: located in, EXP PMID:32225006; EXP PMID:34233061; EXP PMID:35970844; IEA
- NEU4: located in, EXP PMID:15847605; IDA PMID:15847605; IEA
- NOX4: located in, EXP PMID:15572675; IDA PMID:15927447; EXP PMID:21343298; EXP PMID:26742780; 2 more
- ALG10B: is active in, IGI with UniProtKB:P50076 PMID:20950623 | located in, IEA
- TMEM213 (transmembrane protein 213): is active in, IBA | located in, IDA PMID:37293153; IEA
- ACER3: is active in, IBA | located in, IDA PMID:11356846; TAS; IEA
- SLC27A4: is active in, IBA | located in, IDA PMID:22022213; IDA PMID:25603556; IEA
- ESYT2: is active in, IBA | located in, IDA PMID:23791178; EXP PMID:29469807; TAS; IEA
- DNAJB12: is active in, IBA | located in, IDA PMID:21148293; IDA PMID:21150129; EXP PMID:24732912; EXP PMID:27916661; 1 more
- STT3A: located in, NAS PMID:31831667; TAS; ISS; IEA
- MRLN: is active in, IEA
- PITPNM1: located in, EXP PMID:12225667; IEA
- SLC16A11: located in, IDA PMID:24390345; IEA
- COMMD2: located in, NAS PMID:34943955
- CHRM3: located in, EXP PMID:21056967; IEA
- PEX16: located in, IDA PMID:16717127
- CDC50B: located in, IDA PMID:37293153; IEA
- OSBPL5: located in, EXP PMID:26206935; IEA
- PIGZ: is active in, IBA | located in, EXP PMID:15208306; TAS; IEA
- HMOX1 (heme oxygenase 1): located in, IMP PMID:19556236; IDA PMID:22419571; IDA PMID:27184847; TAS; 1 more
- UGT1A3: located in, NAS PMID:20610558; TAS; IEA
- GNAI3: colocalizes with, IDA PMID:12642577
- PIEZO1: located in, EXP PMID:20016066; IEA
- TMTC2: is active in, IBA | located in, IDA PMID:24764305
- ZNRF4: is active in, IDA PMID:28656966 | located in, IDA PMID:21205830; EXP PMID:24387786; IEA
- CYP4F2: located in, TAS PMID:20861217; TAS; IEA
- SSR4: located in, NAS PMID:36697828; IEA
- ABCD4: located in, IDA PMID:27456980; IEA
- DGAT1: is active in, IBA; IEA | located in, TAS; ISS; IEA
- SLC26A9: is active in, IDA PMID:26801567
- UGT1A9: located in, NAS PMID:20610558; IDA PMID:27857056; TAS; IEA
- HLA-DRA: located in, EXP PMID:18305173; IEA
- GPER1: located in, EXP PMID:18566127; IEA
- ATG2A: located in, EXP PMID:30952800; IEA
- CYB5R3: is active in, IDA PMID:36543799 | located in, IDA PMID:9639531; IEA
- KRTCAP2: located in, IDA PMID:21768116; EXP PMID:22266900; NAS PMID:31831667; IEA
- SEL1L: is active in, IBA | located in, EXP PMID:16186509; TAS; IEA
- VAMP7: located in, IEA; ISS PMID:16495485
- PCYT1A: is active in, IDA PMID:10480912 | located in, TAS; ISS; IEA
- HSP90B1: located in, IDA PMID:10497210
- SSR3: located in, NAS PMID:36697828; IEA
- SLC37A4: is active in, IBA | located in, IDA PMID:10318794; IDA PMID:21949678; EXP PMID:32884905; IDA PMID:33964207; 2 more
- SRI: located in, IDA PMID:10672515
- RNF185: located in, NAS PMID:24019521; EXP PMID:27485036; TAS; IEA
- SVIP: is active in, IBA | located in, IDA PMID:17872946
- ZDHHC2: located in, IDA PMID:22034844; IEA
- SC5D: is active in, IDA PMID:10786622; IBA; IEA | located in, TAS; IEA
- ABHD12: is active in, IBA | located in, IDA PMID:30237167; IEA
- ERN2: located in, EXP PMID:11175748; IEA
- PKMYT1: located in, EXP PMID:9001210; IEA
- EMC10: located in, NAS PMID:29242231; IDA PMID:32439656; IEA
- BAX: located in, IDA PMID:16424160
- ATP6AP2: located in, IDA PMID:29127204; IEA
- DNM1L: located in, TAS PMID:25767741
- EIF5A: located in, EXP PMID:8660923; IEA
- POMGNT2: located in, EXP PMID:23929950; EXP PMID:27066570; TAS; IEA
- PIGX: located in, NAS PMID:32156170; TAS; IEA; ISS
- EMC2: located in, IDA PMID:22119785; NAS PMID:29242231; IEA
- SEC61A1: located in, EXP PMID:12475939; IDA PMID:27392076; EXP PMID:32325141; EXP PMID:32814900; 4 more
- CEPT1: is active in, IDA PMID:12221122; IBA | located in, TAS; IEA
- ZW10: located in, EXP PMID:15029241; IEA
- ERN1: located in, IDA PMID:9637683; TAS; IEA
- CAMLG: located in, EXP PMID:23041287; IDA PMID:31417168; NAS PMID:32910895; IEA
- PPP1R15A: located in, NAS PMID:21518769; IEA
- PIGO: is active in, IBA | located in, NAS PMID:32156170; ISS; IEA
- COMMD4: located in, NAS PMID:34943955
- RNF5: located in, EXP PMID:19285439; TAS; IEA
- STBD1: located in, EXP PMID:24837458; IEA
- GRAMD1B: is active in, IDA PMID:31537798; IBA | located in, IDA PMID:30220461; IEA
- TMEM258 (transmembrane protein 258): is active in, IBA | located in, NAS PMID:31831667; TAS
- TMEM116: located in, EXP PMID:37293153; IDA PMID:37293153; IEA
- UGT1A8: located in, NAS PMID:20610558; IEA
- ABCD1: located in, IDA PMID:16946495; IEA
- VPS29: located in, NAS PMID:34943955
- SLC30A1: located in, EXP PMID:18158319; IEA
- SQLE: is active in, IDA PMID:26434806 | located in, TAS; IEA
- ERP44: is active in, IBA | located in, IDA PMID:11847130
- SELENON: is active in, IBA | located in, IDA PMID:12700173; IEA
- SPPL3: located in, EXP PMID:15998642; IEA
- PIGA (phosphatidylinositol glycan anchor biosynthesis class A): located in, IDA PMID:16162815; TAS
- FATE1 (fetal and adult testis expressed 1): located in, EXP PMID:27402544; IEA
- SREBF1 (sterol regulatory element binding transcription factor 1): located in, NAS PMID:12202038; TAS PMID:8156598; TAS; IEA
- LMAN2L: is active in, IBA | located in, IDA PMID:12609988; IEA
- SLC33A1: is active in, IBA | located in, IDA PMID:20826464; IDA PMID:24828632; TAS PMID:9096318; IEA
- VMP1: located in, EXP PMID:17724469; IDA PMID:28890335; IEA
- SSR2: located in, NAS PMID:36697828; IEA
- TMEM170A (transmembrane protein 170A): is active in, IBA | located in, IDA PMID:26906412; IEA
- SLC35G1: is active in, IBA | located in, IDA PMID:22084111; IEA
- TRPM1: located in, EXP PMID:30027108; IEA
- UGT1A10: located in, NAS PMID:20610558; TAS; IEA
- SEC13: located in, EXP PMID:8972206; TAS; IEA
- TMEM67 (transmembrane protein 67): located in, IDA PMID:19815549; IEA
- SDR16C5: located in, IDA PMID:18926804; TAS; IEA
- SLC39A13 (solute carrier family 39 member 13): is active in, IBA | located in, IDA PMID:31412620; IEA
- ZDHHC20: is active in, TAS PMID:34599882 | located in, IEA
- ELOVL4: is active in, IBA | located in, IDA PMID:16036915; EXP PMID:20937905; IEA
- SEC61B: located in, EXP PMID:12475939; IDA PMID:27044890; IEA
- UGT2B7: located in, EXP PMID:10702251; IDA PMID:27857056; TAS; IEA
- MBTPS1: located in, EXP PMID:9990022; IEA
- CYP4V2: located in, IDA PMID:22772592; TAS; IEA
- RDH11: located in, EXP PMID:12036956; IDA PMID:12807874; TAS; IEA
- LPCAT4: located in, EXP PMID:18458083; TAS; IEA
- RTN4: is active in, IBA | located in, IDA PMID:10667797; IDA PMID:25612671; IDA PMID:26906412; EXP PMID:27619977; 3 more
- NAT8 (N-acetyltransferase 8 (putative)): located in, IDA PMID:20392701; TAS; IEA
- RAB21: located in, EXP PMID:10887961; IEA
- ICMT: located in, EXP PMID:19158273; IDA PMID:9614111; TAS; IEA
- TBC1D20: is active in, IBA | located in, IDA PMID:17684057
- STIM1: located in, IDA PMID:16208375; IDA PMID:22586105; TAS; IEA
- ALG14: located in, EXP PMID:16100110; TAS; IEA
- OSBP: located in, IDA PMID:12023275; IEA
- HSPA5: located in, IDA PMID:11181571; TAS; IEA
- CLCC1 (chloride channel CLIC like 1): is active in, IBA | located in, EXP PMID:25698737; EXP PMID:30157172; EXP PMID:31653868; IDA PMID:37142673; 1 more
- TM7SF2: is active in, IDA PMID:9878250; IBA; IEA | located in, TAS; IEA
- GPSM1: colocalizes with, IDA PMID:12642577 | located in, IEA
- TMEM41B: is active in, IDA PMID:34043740; IBA | located in, IDA PMID:30093494; IDA PMID:30126924; EXP PMID:30352685; IDA PMID:30933966; 3 more
- SYVN1: located in, EXP PMID:12459480; EXP PMID:12646171; NAS PMID:14593114; EXP PMID:16186510; 3 more
- TMEM33: located in, IDA PMID:25612671; IDA PMID:26268696; IEA
- RPE65: located in, IDA PMID:29659842
- TMCO4: located in, IDA PMID:37774976
- STARD3NL: colocalizes with, IDA PMID:24105263; IBA
- TMX1: is active in, IDA PMID:37648867 | located in, IDA PMID:11152479; EXP PMID:22045338; EXP PMID:27502484; EXP PMID:31304984; 1 more
- PIGF: is active in, IBA | located in, NAS PMID:32156170; TAS; IEA; ISS
- TMEM43 (transmembrane protein 43): located in, EXP PMID:32614325; IEA
- ORMDL3: located in, EXP PMID:12093374; IEA
- PIGQ (phosphatidylinositol glycan anchor biosynthesis class Q): located in, IDA PMID:16162815; TAS
- DHRS7: located in, IDA PMID:24246760; IDA PMID:28457967; IEA
- LCLAT1: located in, EXP PMID:19075029; TAS; IEA
- CACFD1: located in, EXP PMID:37348560; IEA
- HHAT (hedgehog acyltransferase): is active in, IDA PMID:25505265; IEA | located in, TAS; IEA
- MOSPD2: located in, EXP PMID:28137892; EXP PMID:29858488; IDA PMID:35389430; IEA
- ASPH: located in, NAS PMID:11007777; TAS PMID:11007777; IDA PMID:22586105; TAS; 1 more
- PLPP2: located in, EXP PMID:16467304; IEA
- HSD17B7: is active in, IBA | located in, IDA PMID:12829805; TAS; IEA
- PDZD8: located in, IDA PMID:29097544; IEA
- ACSL1: located in, EXP PMID:24269233; TAS; IEA
- DIO2: located in, IDA PMID:11089566; TAS; IEA
- ERLIN2: is active in, IBA | located in, IDA PMID:16835267; IDA PMID:19240031; TAS; IEA
- SLC30A5 (solute carrier family 30 member 5): located in, EXP PMID:21887337; IDA PMID:21887337; IEA
- CKAP4: located in, EXP PMID:18296695; EXP PMID:19144824; IEA
- TMEM151A: located in, IDA PMID:39454747; ISS; IEA
- MBLAC2: located in, IDA PMID:33219126; IEA
- MIA3: is active in, IBA | located in, IDA PMID:19269366; EXP PMID:21525241; EXP PMID:32101163; TAS; 1 more
- TECR: located in, IDA PMID:12482854; EXP PMID:24220030; TAS; IEA
- ERGIC3: is active in, IBA | located in, EXP PMID:15308636; IEA
- ATF6: located in, IDA PMID:10564271; NAS PMID:11256944; EXP PMID:12782636; TAS; 1 more
- TMED10 (transmembrane p24 trafficking protein 10): located in, EXP PMID:10852829; EXP PMID:12237308; EXP PMID:9472029; TAS; 1 more
- ARL6IP1 (ARL6 interacting reticulophagy regulator 1): is active in, IBA | located in, IDA PMID:12754298; IDA PMID:24262037; IEA | part of, IDA PMID:24262037
- HACD3: is active in, IBA | located in, EXP PMID:18554506; IEA
- ERGIC1: is active in, IBA | located in, EXP PMID:15308636; IEA
- MOXD1: located in, IEA | part of, IDA PMID:15337741
- COMMD3 (COMM domain containing 3): located in, NAS PMID:34943955
- GUCY2D: located in, IDA PMID:30319355; IEA
- COMMD8 (COMM domain containing 8): located in, NAS PMID:34943955
- PSKH1: located in, EXP PMID:14644153; IEA
- PIGV: is active in, IBA | located in, IDA PMID:15623507; TAS; IEA
- DSE: located in, EXP PMID:10679095; IEA
- VPS26C (VPS26 endosomal protein sorting factor C): located in, NAS PMID:34943955
- CLCN4: located in, IDA PMID:17023393; IDA PMID:27550844; IDA PMID:28972156; IEA
- ZDHHC9: is active in, IDA PMID:16000296 | located in, EXP PMID:34599882; IEA
- CYP4Z1: located in, IDA PMID:15059886; IEA
- ACSL6: located in, EXP PMID:24269233; TAS; IEA
- NCSTN: located in, NAS PMID:15274632
- ATP6AP1: located in, EXP PMID:27231034; IEA
- HMGCLL1: located in, EXP PMID:22847177; IEA
- APOL2: located in, NAS PMID:11374903
- KTN1: located in, TAS PMID:7787243; TAS; IEA
- VRK2: located in, EXP PMID:16704422; IDA PMID:18286207; IEA
- POMT2: located in, EXP PMID:14699049; TAS; IEA
- PIGG: is active in, IBA | located in, EXP PMID:15632136; NAS PMID:32156170; TAS; IEA
- SEC16B: located in, IDA PMID:21768384; IEA
- TMCC3: located in, EXP PMID:24454821; EXP PMID:30220460; IEA
- EEF1A2: is active in, IDA PMID:36697828 | located in, IEA
- HSD17B12: is active in, IEA | located in, EXP PMID:12482854; TAS; IEA
- RNFT1: located in, EXP PMID:27485036; IEA
- RHEB: located in, EXP PMID:22002721; IEA
- ANO5: located in, EXP PMID:15124103; IEA
- SAMD8: is active in, IBA | located in, IDA PMID:19506037; TAS; IEA
- SEC62: is active in, IDA PMID:22375059; IBA | located in, IEA
- ITPR3 (inositol 1,4,5-trisphosphate receptor type 3): is active in, ISS; IBA | located in, IDA PMID:21062895; IMP PMID:39270020; IMP PMID:39560673; TAS; 1 more
- ZDHHC22: located in, EXP PMID:16647879; IEA
- PANX1: located in, EXP PMID:16908669; IEA
- ATP2A1: located in, IDA PMID:11402072; TAS; ISS; IEA
- SACM1L (SAC1 like phosphatidylinositide phosphatase): located in, IDA PMID:27044890; IDA PMID:29461204; IDA PMID:31806350; TAS; 2 more
- PTPN1: located in, EXP PMID:21135139; IEA
- TMCC1: located in, EXP PMID:24454821; EXP PMID:30220460; IEA
- EMC6: located in, EXP PMID:22119785; IDA PMID:23182941; NAS PMID:29242231; EXP PMID:30415835; 2 more
- PLA2G4C: located in, IDA PMID:15944408; IDA PMID:19501189; EXP PMID:28336330; TAS; 1 more
- SORL1: located in, EXP PMID:17855360; EXP PMID:21385844; IEA
- HACD1: is active in, IBA | located in, EXP PMID:18554506; TAS; IEA
- CREB3L1: located in, EXP PMID:12054625; EXP PMID:16417584; EXP PMID:25310401; IEA
- SREBF2: located in, NAS PMID:12202038; TAS; IEA
- SGPL1: located in, NAS PMID:11018465; EXP PMID:14570870; TAS; IEA
- PJA2: located in, EXP PMID:21423175; IEA
- GRAMD2A: is active in, IBA | located in, IDA PMID:29469807; IEA
- DNAJC16: located in, IDA PMID:32492081; IEA
- GPAT3: located in, IDA PMID:17002884; EXP PMID:19318427; TAS; IEA
- SEC11A: located in, IDA PMID:34388369; TAS; ISS; IEA
- SHH: is active in, IDA PMID:18534984 | located in, IEA
- CANT1: located in, EXP PMID:12234496; IEA
- COMMD1 (copper metabolism domain containing 1): located in, NAS PMID:34943955
- VKORC1L1: is active in, IEA | located in, IDA PMID:21367861; EXP PMID:24532791; TAS; IEA
- TOR1A: located in, IDA PMID:17037984
- INSIG2: is active in, IDA PMID:32322062 | located in, NAS PMID:12202038; EXP PMID:12242332; TAS; IEA
- STT3B: located in, NAS PMID:31831667; TAS; IEA
- SPCS3: located in, IDA PMID:34388369; TAS; ISS; IEA
- WDR83OS: is active in, IBA | located in, IDA PMID:12475939; IDA PMID:32814900; EXP PMID:36261522; IEA
- UFL1: is active in, IDA PMID:36543799; IDA PMID:38383785; IDA PMID:38383789; IBA | located in, EXP PMID:20018847; EXP PMID:20164180; EXP PMID:20228063; IDA PMID:20531390; 2 more
- TMBIM4: is active in, IBA | located in, IDA PMID:25764978
- SLC27A2: is active in, IBA | located in, IDA PMID:11980911; IDA PMID:22022213; TAS; IEA
- MLANA: is active in, IBA | located in, IDA PMID:15695812; IEA
- NSDHL: is active in, IC PMID:10710235; IEA | located in, EXP PMID:21129721; TAS; IEA
- TMX3: located in, IDA PMID:15623505; IEA
- LBR: located in, IDA PMID:21327084; IEA
- TMED2: located in, EXP PMID:10852829; EXP PMID:12237308; TAS; IEA
- ATXN3: colocalizes with, IDA PMID:17000876
- WFS1: is active in, IBA | located in, IDA PMID:11181571; IDA PMID:14527944; NAS PMID:20160352; TAS; 1 more
- RICTOR: located in, EXP PMID:21867682; IEA
- VPS13C: located in, IDA PMID:30093493; IEA
- EBP: is active in, IDA PMID:10406945; IEA | located in, TAS; IEA; ISM PMID:7706302
- TMBIM6: is active in, IBA | located in, EXP PMID:21068390; EXP PMID:21075086; EXP PMID:22128171; IDA PMID:25764978; 2 more
- MYRF: is active in, IBA | located in, EXP PMID:23966832; ISS; IEA
- HLA-DRB3: located in, EXP PMID:18305173; IEA
- STARD3: colocalizes with, IDA PMID:24105263; IDA PMID:28377464; IBA
- HLA-DRB1 (major histocompatibility complex, class II, DR beta 1): located in, EXP PMID:18305173; IEA
- SLC37A1 (solute carrier family 37 member 1): is active in, IBA | located in, IDA PMID:21949678; TAS; IEA
- LMBRD1 (LMBR1 domain containing 1): located in, IDA PMID:27456980; IEA
- DGAT2: is active in, IBA | located in, IC PMID:14521909; IDA PMID:27184406; TAS; ISS; 1 more
- PIGU (phosphatidylinositol glycan anchor biosynthesis class U): located in, NAS PMID:12802054; TAS; IEA
- TUSC3: located in, NAS PMID:31831667; TAS; IEA
- BCL2: is active in, IDA PMID:21358617 | located in, IEA
- RPN2: located in, NAS PMID:31831667; TAS; IEA
- FITM1: is active in, IBA | located in, TAS; IEA; ISS PMID:18160536
- TESPA1: located in, EXP PMID:23501103; IEA
- DOLK: is active in, IBA | located in, IDA PMID:16923818; TAS; IEA
- UGT1A7: located in, NAS PMID:20610558; IEA
- ATP13A1: is active in, IBA | located in, EXP PMID:24392018; TAS; ISS; IEA
- NRROS: located in, EXP PMID:32197075; IEA
- RTN2: is active in, IBA | located in, EXP PMID:22232211; NAS PMID:9693037; IEA
- TAB1: is active in, IDA PMID:37832545 | located in, IEA
- APH1A: located in, EXP PMID:12522139; NAS PMID:15274632; IEA
- TMEM208: is active in, IBA | located in, IDA PMID:38381787; IEA
- MAN1B1: located in, EXP PMID:10409699; IDA PMID:18003979; IEA
- GPX8: located in, IDA PMID:21215271; IEA
- VMA12: located in, EXP PMID:28296633; IEA
- TRIM59: located in, EXP PMID:22588174; IEA
- ELAPOR1: located in, EXP PMID:26045166; IEA
- PTCHD3: located in, EXP PMID:21439084; IEA
- YIF1A: is active in, IBA | located in, EXP PMID:15308636; TAS; IEA
- TAP1: located in, IDA PMID:11133832; IDA PMID:15577206; EXP PMID:1589036; IDA PMID:22638925; 3 more
- PSENEN: located in, EXP PMID:12522139; EXP PMID:12639958; NAS PMID:15274632; IEA
- RNF144A: is active in, IDA PMID:37955227 | located in, IEA
- TAPBP (TAP binding protein): located in, IDA PMID:11884415; IEA
- VAPA: is active in, IDA PMID:19564404; IDA PMID:32234213; IDA PMID:41856286; IBA | located in, IDA PMID:12023275; IDA PMID:30741634; IDA PMID:32344433; IDA PMID:33124732; 2 more
- PIGB (phosphatidylinositol glycan anchor biosynthesis class B): is active in, IBA | located in, IDA PMID:8861954; TAS; IEA
- CYP2S1: located in, EXP PMID:11181079; TAS; IEA
- ELOVL6: is active in, IBA | located in, EXP PMID:20937905; TAS; IEA
- PIGK: located in, EXP PMID:11483512; NAS PMID:12802054; TAS; IEA
- ELOVL3: is active in, IBA | located in, EXP PMID:20937905; TAS; IEA
- SLC39A7: is active in, IBA | located in, EXP PMID:14525538; IDA PMID:29980658; EXP PMID:30237509; EXP PMID:30718914; 2 more
- SCARB2: located in, TAS PMID:25202012
- ACER1: located in, EXP PMID:17713573; TAS; IEA
- BNIP1: located in, TAS PMID:15272311; IDA PMID:23896122; IMP PMID:35266227; TAS; 1 more
- SOAT2: is active in, IBA | located in, IDA PMID:12808042; TAS; ISS; IEA
- POMT1: is active in, IEA | located in, IDA PMID:14699049; TAS; IEA
